Gene list: HCC827
Species: Homo sapiens
Database: Enrichr library ARCHS4 Cell-lines
Set type: genes most highly and specifically expressed in a cell line or tissue across uniformly processed public RNA-seq samples
Resource: http://amp.pharm.mssm.edu/archs4

Genes (2393):
AACSP1, AADACL3, AAK1, AANAT, ABCA1, ABCC3, ABCC9, ABCG2, ABL2, ABLIM3, ABR, ACADVL, ACOT4, ACOT6, ACP5, ACSBG2, ACSL4, ACSL5, ACTB, ACTBL2, ACTBP7, ACTG1P13, ACTG1P22, ACTG1P3, ACTL10,
ACTN1, ADAD1P2, ADAM12, ADAM20, ADAM20P1, ADAM21, ADAM21P1, ADAM28, ADAM8, ADAM9, ADAMTS15, ADAMTS16, ADAMTS6, ADAMTS9, ADAP1, ADCY7, ADGRE5, ADGRF1, ADGRF2P, ADGRF4, ADGRF5, ADGRG6, ADORA1, ADORA2B, ADPRH,
ADRA1B, ADRB2, ADTRP, AFAP1L1, AFAP1L2, AGAP2, AHNAK, AHNAK2, AHR, AHSA1, AIFM3, AIM2, AJUBA, AK3P5, AKAP17BP, AKAP6, AKAP8P1, AKR1C6P, AKR1E2, AKR7A2P1, ALCAM, ALDH1A3, ALDH1B1, ALDH3B1, ALG1L12P,
ALG1L5P, ALG1L7P, ALK, ALKBH8, ALOX12P2, ALOXE3, ALPG, ALPP, ALS2CL, AMIGO2, AMMECR1, AMOTL2, ANGPTL1, ANGPTL4, ANHX, ANKDD1B, ANKEF1, ANKFY1, ANKK1, ANKRD1, ANKRD13A, ANKRD13C, ANKRD20A19P, ANKRD24, ANKRD28,
ANKRD29, ANKRD30BP2, ANKRD31, ANKRD33, ANKRD33B, ANLN, ANO2, ANO9, ANOS1, ANPEP, ANXA1, ANXA2, ANXA3, ANXA8, ANXA8L1, AOAH, AOC2, AOX1, AP1M2, AP1S3, AP3S1, AP5Z1, APBA1, APCDD1L, APLN,
APOL1, APOL2, APOL3, APOL6, APOLD1, ARAP2, ARB2BP, AREG, ARFGEF1, ARHGAP21, ARHGAP24, ARHGAP26, ARHGAP29, ARHGAP40, ARHGAP42, ARHGAP5, ARHGDIB, ARHGEF18, ARHGEF26, ARHGEF28, ARHGEF3, ARHGEF33, ARHGEF34P, ARHGEF35, ARHGEF5,
ARL13A, ARL14, ARL14EPL, ARL2BPP4, ARL4C, ARL9, ARMC3, ARMCX1, ARSD, ARSI, ARSJ, ARTN, ASB9, ASL, ASPG, ASPH, ASS1P7, ASTN2, ATF7IP, ATG14, ATG9B, ATP10A, ATP10D, ATP1A2, ATP2B4,
ATP2C2, ATP6V1C1, ATP6V1D, ATP8B1, ATP9B, ATR, AURKB, AWAT2, AZGP1, AZIN1, B3GALNT1, B3GALNT1P1, B3GALT5, B3GNT3, B3GNT5, B4GALNT2, BAK1P2, BASP1, BCAR3, BCL10, BCL2A1, BCL2L10, BCL2L15, BCO1, BDNF,
BECN2, BICC1, BIK, BIN1, BIRC3, BLID, BLZF2P, BMAL2, BMP2, BMP2KL, BMS1P11, BMS1P13, BNC2, BNIP3P10, BNIP3P11, BNIP3P15, BNIP3P16, BNIP3P17, BNIP3P18, BNIP3P20, BNIP3P22, BNIP3P24, BNIP3P25, BNIP3P26, BNIP3P27,
BNIP3P29, BNIP3P3, BNIP3P30, BNIP3P38, BNIP3P39, BNIP3P4, BNIP3P40, BNIP3P42, BNIP3P8, BNIP3P9, BPIFA3, BRDT, BRI3BPP1, BRWD1P3, BSPRY, BTBD6, BTBD7, BTC, BTF3L4P1, BTF3P12, BTG4, BZW1, C1DP1, C1GALT1P1, C1orf116,
C1QTNF6, C1QTNF9B, C7orf57, CA15P1, CA15P2, CAB39, CABP4, CACNA1B, CACNG6, CALB1, CALB2, CALCR, CALHM2, CALHM3, CAMK1G, CAP2P1, CAPN2, CAPN5, CAPZA3, CARD11, CARD16, CARD6, CARNS1, CASK, CASP4,
CASP8, CASQ1, CATSPER1, CATSPERT, CAV1, CAV2, CAVIN1, CAVIN3, CBLC, CCBE1, CCDC14, CCDC144A, CCDC150P1, CCDC154, CCDC185, CCDC190, CCDC3, CCK, CCL26, CCM2, CCN1, CCN3, CCN5, CCNB1, CCNB2P1,
CCRL2, CCT6A, CD109, CD200R1, CD200R1L, CD24, CD274, CD2AP, CD320, CD44, CD68, CD70, CD79A, CDA, CDC20, CDC20P1, CDC25B, CDC27P1, CDC37, CDC37P1, CDC42EP3, CDC42EP3P1, CDC50B, CDCA7L, CDCP1,
CDH1, CDH26, CDH3, CDK10, CDK15, CDK4, CDKL2, CDKN2A, CDKN2B, CDRT15, CDRT15L2, CDRT4, CDS1, CDSN, CDV3, CEACAM20, CEACAM6, CEACAMP10, CEACAMP11, CELA1, CENATAC, CENPA, CENPF, CENPI, CEP128,
CEP164, CEP250, CEP295NL, CEP55, CES1P2, CFAP46, CFAP52, CFI, CFL1P3, CGAS, CGB1, CGB2, CGB3, CGB5, CGB7, CGB8, CGN, CHCHD2, CHCHD4P5, CHI3L1, CHIA, CHIC1, CHMP4BP1, CHMP4C, CHST11,
CHST15, CHST3, CHST4, CHST6, CHTF18, CHURC1, CIBAR2, CICP22, CICP8, CILP2, CIMAP1D, CLCA3P, CLCF1, CLCN4, CLDN12, CLDN23, CLDN24, CLDN3, CLDN4, CLDN7, CLDN9, CLEC19A, CLIC3, CLIP4, CLPS,
CLTRN, CLUH, CLXN, CMA1, CMKLR2, CNKSR1, CNN3, CNTN1, CNTROB, COBL, COL12A1, COL13A1, COL17A1, COL19A1, COL1A1, COL1A2, COL20A1, COL5A1, COL7A1, COL8A1, COPS5, COPZ2, COQ10BP2, CORO1C, COTL1,
COX5BP3, COX8C, CPA4, CPHL1P, CPM, CPNE7, CPNE8, CPSF1P1, CPSF2, CRABP2, CREB3L1, CREB5, CRHR2, CRISPLD2, CRK, CRLF2, CRYBA2, CRYBG2, CRYBG3, CRYGN, CSF1, CSF1R, CSF2, CSH2, CSNK2A3,
CSPP1, CSRP3, CST6, CST7, CT45A1, CT45A11P, CT45A2, CT45A3, CT45A5, CT45A6, CT45A8, CT45A9, CT62, CT83, CTAGE12P, CTAGE15, CTAGE4, CTAGE8, CTBP2P2, CTBP2P8, CTHRC1, CTNNA1P1, CTNNAL1, CTNS, CTSA,
CTSF, CTSO, CTSV, CUL4B, CXADR, CXCL2, CXCL5, CXCL6, CYB5D1, CYCS, CYCSP6, CYLD, CYP1B1, CYP24A1, CYP27C1, CYP2C18, CYP2C8, CYP2C9, CYP2E1, CYP4A22, CYP4F33P, CYTH3, DAGLB, DAPK1, DAPP1,
DCAF4, DCAF4L1, DCBLD2, DDI1, DDIAS, DDX18P1, DDX3P1, DDX43, DDX43P3, DDX56, DDX60, DDX60L, DEFB103A, DEFB103B, DEFB122, DENND10P1, DENND2D, DEPDC1, DERA, DGKD, DGKG, DGKI, DHRS2, DICER1, DIO2,
DKC1, DKK1, DMKN, DMP1, DMRT1, DMRT2, DMRTA1, DNAAF11, DNAH11, DNAH2, DNAH3, DNAH5, DNAI1, DNER, DNMT1, DOC2GP, DOCK10, DOCK11P1, DOCK3, DOCK5, DPP3, DPP4, DPP9, DPRXP3, DPRXP4,
DPY19L1, DPY19L2P4, DPYD, DPYSL3, DRC10, DRG2, DRGX, DSCAML1, DSE, DSEL, DSG2, DSPP, DST, DTX3, DTX3L, DUSP10, DUSP2, DUXAP5, DUXAP8, DUXAP9, DYNAP, DYNC1H1, DYNC2H1, DYSF, DZIP1L,
EBNA1BP2, ECEL1P2, ECSIT, ECT2, EDIL3, EDN2, EDNRA, EEF1A2, EEF1DP4, EEPD1, EFCAB8, EFEMP1, EFHC2, EFNB2, EFR3A, EGFR, EGLN3P1, EHF, EID3, EIF1AXP2, EIF1P4, EIF2S1, EIF3B, EIF3G, EIF4A1,
EIF5A, EIF6, ELAC2, ELF3, ELF4, ELFN2, ELK3, ELL2, ELMO3, ELOBP4, ELOC, ELOVL6, EMB, EMP1, ENAH, ENC1, ENDOD1, ENG, ENPEP, ENPP7P4, ENPP7P5, ENTPD3, ENTR1P1, EPB41L4B, EPCAM,
EPG5, EPHA2, EPHB2, EPHX3, EPS15P1, EPS8, EPS8L2, ERAP2, ERBIN, ERCC6L, EREG, ERLN, ERO1A, ERP27, ERRFI1, ERVFRD-3, ERVV-1, ERVV-2, ESPNL, ESRP1, ESRP2, ESYT3, ETS1, EVA1A, EVI2A,
EVI2B, EVPL, EXPH5, EXT1, F2RL1, FABP5, FABP5P7, FABP6, FADD, FAHD2P1, FAM111B, FAM120A, FAM133CP, FAM197Y3, FAM25BP, FAM25C, FAM25G, FAM3C, FAM47E-STBD1, FAM50B, FAM81A, FAM86B1, FAM86B2, FAM86HP, FAM86LP,
FAM90A1, FANK1, FAT4, FBLN2, FBXL13, FBXO32, FBXO36P1, FBXW10B, FCF1P7, FDPSP7, FER1L4, FERMT1, FGD6, FGF1, FGFBP1, FHIP1A, FHOD3, FIGN, FILIP1L, FJX1, FLCN, FLG, FLII, FLNA, FLNB,
FLNC, FLRT2, FMN1, FMNL2, FOSL1, FOSL2, FOXE1, FOXJ1, FOXL1, FPR1, FRG2KP, FRK, FRMD5, FRMD6, FRMPD3, FRYL, FSCB, FSIP2, FSTL1, FSTL3, FTCD, FTH1P24, FTLP14, FTSJ1, FUT8,
FZD2, G0S2, G2E3, GABRB3, GABRE, GABRR1, GADD45B, GAL3ST3, GALC, GALNT10, GALNT18, GALNT3, GALNT5, GALNT6, GALNT7, GALNT9, GAPDHP55, GARIN1A, GARIN1B, GARIN2, GARIN5B, GAS2L3, GBP1, GBP2, GBP3,
GBP5, GBP6, GBX1, GCK, GCNT1, GCNT1P1, GCNT1P3, GCNT2, GCNT2P1, GCSAM, GEM, GEN1, GFM1, GFPT2, GGT2P, GGT4P, GGT8P, GJA1, GJA1P1, GJB3, GJB7, GJC1, GLI2, GLIPR1, GLIPR1L1,
GLIS3, GLP2R, GLS, GMCL2, GNA15, GNAI1, GNG12, GNGT2, GNPNAT1, GNS, GOLM1, GPAT2, GPAT3, GPC1, GPC6, GPER1, GPR132, GPR135, GPR152, GPR17, GPR176, GPR19, GPR34, GPR39, GPR87,
GPRC5A, GPRC5D, GPRIN2, GPX8, GREB1L, GRHL2, GRIA4, GRIN2A, GRIN2D, GRIN3A, GSDMD, GSTM3P2, GSTP1, GSTT2B, GTF2H2B, GTF2IP13, GUCY1B1, GUSBP6, H1-1, H1-3, H1-5, H2AC10P, H2AC14, H2AC16, H2AC18,
H2AJ, H2BC10, H2BC18, H2BC27P, H2BC3, H2BC9, H2BP1, H2BP2, H3-7, H3C11, H3C12, H3C3, H3C4, H3C6, H3C7, H3C8, H3P4, H4C13, H4C6, HACD4, HAO1, HAS2, HAS3, HAUS1P1, HAUS6P3,
HAVCR1, HBEGF, HCAR1, HCAR3, HCG22, HCG4, HCG4P11, HCG4P7, HDAC1P1, HDAC9, HDGFP1, HDX, HEATR1, HELZ2, HENMT1, HEPHL1, HERC4, HERC6, HFE, HGF, HHIPL2, HHLA1, HHLA2, HIBADH, HIF1A,
HIGD1B, HIP1R, HIPK2, HKDC1, HLA-B, HLA-T, HLA-V, HMGA2, HMGB1P14, HMGB1P7, HMGB2P1, HMGB3P14, HMGB3P21, HMGB3P9, HMGN1P10, HMOX1, HMOX2, HNF1B, HNF4G, HNRNPA1P25, HNRNPA1P29, HNRNPA1P33, HORMAD1, HORMAD2, HPDL,
HPGD, HPS3, HRNR, HS6ST2, HSF4, HSPB6, HSPB8, HSPD1P11, HSPE1P5, HTR3A, HYCC1, HYDIN, HYDIN2, HYI, HYLS1, IBSP, ICAM1, ID4, IDO1, IDS, IFFO2, IFI16, IFI27, IFI44, IFI44L,
IFIT1, IFIT2, IFIT3, IFITM10, IFNE, IFNW1, IFNWP19, IFT57, IGBP1P4, IGDCC4, IGFBP3, IGFBP6, IGFBPL1, IGFN1, IGKV1OR-2, IGKV1OR2-108, IGSF23, IGSF9, IKZF2, IL11, IL12A, IL13RA1, IL18, IL1RAP, IL1RAPL1,
IL20RB, IL22RA1, IL24, IL31RA, IL33R, IL36R, IL36RN, IL4, IL6, IL6R, IL7R, IL9RP3, IMPA1P1, IMPDH1P11, INAVA, INF2, INPP4B, INSYN2A, INTS4P1, IPO5P1, IQCJ-SCHIP1, IQGAP3, IRAK1, IRF6, IRS1,
ITCH, ITGA2, ITGA3, ITGA5, ITGA6, ITGAV, ITGB1, ITGB2, ITGB3, ITGB6, ITPRIPL2, IVL, JADE1, JAG2, JAK1, JCAD, JPH1, JSRP1, KASH5, KCNA7, KCNH7, KCNIP3, KCNJ18, KCNQ3, KCNQ5,
KCNS1, KCNS3, KCNV2, KCTD14, KDM2A, KHDC3L, KIAA0408, KIAA0586, KIAA0753, KIAA1217, KIAA1328, KIAA1671, KIAA1755, KIAA2012, KIF18A, KIF25, KIF3B, KIF3C, KIF4A, KIRREL1, KITLG, KLF10, KLF17, KLF7, KLHL29,
KLHL4, KLK5, KLK6, KLRA1P, KNOP1P4, KPNA7, KRABD1, KRT15, KRT16, KRT16P1, KRT16P2, KRT16P3, KRT17P4, KRT18, KRT19, KRT34, KRT4, KRT7, KRT8, KRT80, KRT81, KRT86, KRT87P, KRT89P, KRT8P14,
KRT8P18, KRT8P35, KRT8P4, KRT8P47, KRTAP2-3, KRTAP4-1, KRTAP4-16, KRTCAP3, KTN1, KYNUP2, L3HYPDH, LAD1, LAMA3, LAMB3, LAMC2, LANCL2, LAYN, LCN2, LCP1, LDC1P, LDHAL6B, LDHAL6FP, LDHAP2, LDHC, LDOC1,
LEMD1, LFNG, LGALS1, LGALS3, LGMN, LHB, LHFPL2, LHX1, LIF, LILRB3, LIMA1, LIMK1, LIPA, LIPG, LMCD1, LMO3, LNPEP, LOX, LOXL2, LPCAT1, LPP, LRATD2, LRCOL1, LRGUK, LRIT3,
LRRC66, LRRIQ3, LRRK1, LRRN4, LSM3P4, LSP1, LTB4R2, LY6D, LY6K, LY75, LY75-CD302, LY96, LYPD6, LYST, MAB21L3, MAB21L4, MACC1, MAGOH3P, MAJIN, MAL2, MALL, MAMLD1, MAP10, MAP1LC3C, MAP2K4,
MAP2K4P1, MAP3K14, MAP3K9, MAP4K5, MAP9, MAPK6P3, MAPKAPK3, MAPRE2, MARCHF4, MARCKSL1P1, MARCO, MARK2P8, MARK2P9, MATN2, MAVS, MB21D2, MBNL1, MBOAT2, MBP, MC2R, MCAM, MCCD1P1, MCM8, MDFI, MDFIC,
ME3, MEAK7, MECOM, MED28P7, MEGF6, MEIOB, MEIS3P1, MEIS3P2, MELTF, MET, METTL16, MFAP1P1, MGAM, MGAT5B, MGLL, MGST1, MICAL2, MICAL3, MICALL2, MID1, MIEF2, MISP, MITF, MKRN5P, MLN,
MLPH, MMP13, MMP21, MMP24, MMP9, MN1, MOCS1P1, MOK, MOSPD1, MPO, MPRIP, MPZL2, MRGPRD, MRGPRX2, MRM3, MRPL11, MRPL40P1, MRPL48P1, MRPS17, MRPS18CP6, MRPS24, MRPS28, MS4A5, MSANTD3, MSN,
MST1R, MT1A, MT1JP, MT1L, MT1M, MTAP, MTAPP2, MTATP6P15, MTATP6P16, MTATP6P27, MTCL1, MTCL3, MTCO1P28, MTCO1P8, MTCO2P15, MTCO2P16, MTCO2P22, MTCO2P27, MTCO3P15, MTCO3P16, MTMR8, MTND1P2, MTND1P36, MTND1P6, MTND1P8,
MTND2P11, MTND2P26, MTND2P40, MTND4P29, MTND4P32, MTND5P26, MTND6P22, MTRF1LP1, MTRNR2L1, MTRNR2L12, MTRNR2L5, MTRNR2L6, MTRNR2L7, MTRNR2L8, MUC13, MUC16, MUC22, MUC4, MUCL3, MVP, MYBBP1A, MYBL1, MYBPH, MYC, MYH15,
MYH16, MYH9, MYL9, MYLK, MYLK2, MYO10, MYO1B, MYO1E, MYO7A, MYO7B, MYOF, MYOT, NAA30, NABP1, NAGS, NAMPT, NAMPTP1, NANOGP5, NAPSA, NAT16, NAT2, NAV2, NAV3, NBEAL1, NBPF14,
NBPF15, NBPF26, NBPF7P, NBPF8, NBPF9, NCEH1, NCF2, NDRG4, NDUFA8P1, NDUFB4P1, NDUFB4P11, NDUFB5P2, NDUFB8P1, NDUFV1, NEK11, NEK6, NETO2, NEURL3, NEXN, NF2, NFE2L3, NFKBIZ, NGEF, NGF, NHLRC1,
NHS, NIBAN2, NIPAL1, NKAIN4, NKX1-2, NKX2-1, NKX2-8, NLN, NLRC5, NLRP10, NLRP3, NLRP3P1, NMD3P1, NME5, NMRK2, NNMT, NOG, NOL6, NOTCH2, NOXRED1, NPBWR1, NPC1, NPIPB8, NPPB, NPSR1,
NPTX2, NPY4R, NPY4R2, NR2E3, NR3C1, NR5A2, NRG1, NRIP1, NRK, NRP1, NSUN7, NT5CP1, NT5E, NTF4, NTF6A, NTN1, NUAK2, NUDT16L2P, NUDT19P3, NUP88, NXN, OAS3, OCIAD2, OCM, ODF2L,
OFD1P17, OGT, OLFML2A, OMG, OOEP, OPHN1, OPTC, OR10H1, OR11N1P, OR13H1, OR13K1P, OR13Z1P, OR13Z2P, OR13Z3P, OR1AA1P, OR2A1, OR2A42, OR2AE1, OR2G1P, OR2H4P, OR2N1P, OR2P1P, OR2S1P, OR4C6, OR4F15,
OR5AW1P, OR7E128P, OR7E13P, OR7E2P, OR7E4P, OR7E7P, OR7L1P, OR7M1P, OS9, OSBPL3, OSBPL9P4, OSMR, OSTCP8, OTOGL, OTUB2, OVOL1, OVOL2, OXTR, P2RX5, P2RX6, P2RX6P, P2RY2, P3H2, PADI1, PAG1,
PAK3, PAK6, PALLD, PALM2AKAP2, PALS1, PAPLN, PAPOLB, PAPSS2, PATE1, PATE3, PATE4, PAWR, PAX8, PAX9, PBX4, PCDH7, PCDHA1, PCDHA10, PCDHA11, PCDHA12, PCDHA13, PCDHA14, PCDHA2, PCDHA3, PCDHA5,
PCDHA6, PCDHA7, PCDHA8, PCDHAC1, PCDHAC2, PCDHB10, PCDHB11, PCDHB12, PCDHB13, PCDHB14, PCDHB15, PCDHB16, PCDHB18P, PCDHB19P, PCDHB2, PCDHB3, PCDHB4, PCDHB5, PCDHB8, PCDHGA10, PCDHGA11, PCDHGA12, PCDHGA2, PCDHGA3, PCDHGA4,
PCDHGA5, PCDHGA6, PCDHGA7, PCDHGA8, PCDHGA9, PCDHGB1, PCDHGB2, PCDHGB3, PCDHGB4, PCDHGB5, PCDHGB6, PCDHGB7, PCDHGB8P, PCDHGB9P, PCDHGC3, PCDHGC4, PCDHGC5, PCED1B, PCLO, PCMTD1P3, PCNX1, PCNX4, PDCD1LG2, PDCL3P4, PDE4DIPP1,
PDE5A, PDGFC, PDGFD, PDHA1P1, PDLIM4, PDP1, PDZK1IP1, PEA15, PEG10, PES1, PFAS, PFN1P2, PFN1P4, PFN1P6, PGAM1P7, PGK1, PGLYRP1, PGM2, PGM2L1, PGM5P2, PHB1P12, PHB1P15, PHB1P16, PHB1P19, PHB1P6,
PHETA2, PHKG1, PHKG1P2, PHLDA1, PHLDB2, PI15, PID1, PIF1, PIGFP1, PIK3C2G, PIK3R5, PIMREG, PIP4K2C, PITPNM1, PITPNM3, PKHD1, PKP3, PLAAT4, PLAC1, PLAC8L1, PLAU, PLAUR, PLCB4, PLCZ1, PLD2,
PLD4, PLEC, PLEK2, PLEKHA7, PLEKHG3, PLEKHG4, PLEKHN1, PLIN3, PLK2, PLK5, PLOD2, PLPP2, PLS1, PLS3, PLXNB3, PMP2, POLD4, POLR1A, POLR3DP1, POLR3G, PON3, POU5F1B, PPAN, PPFIA1, PPIAP19,
PPP1R14B, PPP1R14BP3, PPP1R1C, PPP2R3A, PPP2R5E, PRB3, PRDM8, PRDX2P4, PRDX3P4, PRELID2P1, PRICKLE1, PRICKLE2, PRKAG2, PRKAR1B, PRKCA, PRKCE, PRNP, PROCR, PRODH, PROM2, PROX2, PRPS1, PRR11, PRR5-ARHGAP8, PRR5L,
PRSS21, PRSS22, PRSS23, PRSS3, PRSS30P, PRSS42P, PRSS45P, PRSS46P, PRSS50, PRTFDC1, PSG1, PSG10P, PSG3, PSG4, PSG5, PSG6, PSG7, PSG8, PSG9, PSMB8, PSMB9, PSMC1, PSMD2, PSMD4P1, PSORS1C1,
PSORS1C2, PSPH, PTBP3, PTCHD3P3, PTGER4, PTGES, PTGFR, PTGS2, PTHLH, PTPN13, PTPN14, PTPN2P1, PTPRE, PTPRG, PTPRJ, PTPRR, PTTG1P1, PTX3, PURB, PUS7L, PVR, PXN, PYGB, PYGL, QRSL1P1,
QSOX1, QTRT1, QTRT2, RAB11FIP1, RAB11FIP1P1, RAB25, RAB27B, RAB2A, RAB34, RAB40AL, RAB5CP1, RAB7B, RAB9B, RABGEF1, RAC1P7, RAC2, RAD51AP1P1, RAD9A, RAET1L, RALB, RALGAPA1P1, RALGPS2, RAMP1, RAP1GAP2, RAPH1,
RARS1P1, RASA1, RASAL2, RASD2, RASEF, RASGRF2, RASSF10, RBBP4P2, RBBP8NL, RBBP9, RBKS, RBM47, RBMS2, RBMS3, RBPMS2P1, RBPMSLP, RCC2P4, RCN1, RD3L, RGL3, RGS20, RGS22, RGS4, RGS7, RHEBP3,
RHOBTB3, RHOD, RIBC2, RIMBP3C, RIMS2, RIN1, RIN2, RIN3, RIPK4, RLIM, RLN2, RNASE1, RND3, RNF112, RNF113B, RNF11P2, RNF145, RNF212, RNLS, ROPN1L, ROR1, ROS1, RPE65, RPEP1, RPEP4,
RPH3AL, RPL12P9, RPL21P23, RPL21P8, RPL23AP24, RPL23AP36, RPL23AP6, RPL23AP60, RPL23AP64, RPL23AP67, RPL23AP68, RPL23AP77, RPL23AP81, RPL23AP88, RPL23P4, RPL31P20, RPL35P6, RPL37P1, RPL39P34, RPL5P13, RPL6P12, RPL7, RPL7L1P2, RPL7P3, RPL7P39,
RPL9P16, RPL9P2, RPP25, RPS11P1, RPS12P5, RPS20P31, RPS20P33, RPS23P10, RPS2P32, RPS4XP17, RPS6KA2, RPS6KA4, RPS6P8, RPS7P3, RPSAP14, RPSAP52, RRAD, RRBP1, RRS1, RSL24D1P3, RSL24D1P8, RTEL1-TNFRSF6B, RTEL1P1, RTL1, RTL3,
RTL8B, RTL9, RUMY3, RUNX2, RWDD4P1, S100A2, S100A6, S1PR4, SACK1A, SACK1D, SAMD11P1, SAMD15, SAMD4A, SAMD9, SAMD9L, SAMM50P1, SBK3, SBNO2, SCART1, SCEL, SCG5, SCHIP1, SCO1, SCRN1, SDC1,
SDC4, SEC14L2, SEC14L4, SEC61G, SEL1L, SELL, SEMA3A, SEMA3C, SEMA3E, SEMA5B, SEMA7A, SENP3-EIF4A1, SEPHS1P1, SEPTIN7, SERPINA1, SERPINB2, SERPINB3, SERPINB4, SERPINB5, SERPINB7, SERPINE1, SERTAD4BP, SETP2, SFMBT1, SFN,
SFTA2, SFTA3, SFXN3, SGMS2, SGO2, SGSM2, SH2D3A, SH2D4A, SH2D5, SH3KBP1, SH3RF2, SHANK3, SHC3, SHCBP1, SHCBP1L, SHISA9, SHISAL1, SHLD2P2, SHPK, SHROOM3, SIGLEC1, SIPA1L1, SIRPA, SIX4, SKAP2,
SKINT1L, SLAMF7, SLC10A3, SLC10A5, SLC10A5P1, SLC12A8, SLC13A3, SLC16A12, SLC16A2, SLC22A13, SLC22A14, SLC22A3, SLC24A4, SLC25A1P3, SLC25A2, SLC25A36P1, SLC25A43, SLC26A7, SLC28A3, SLC35F2, SLC35F3, SLC37A2, SLC44A3-AS1, SLC46A2, SLC49A3,
SLC4A3, SLC4A7, SLC52A3, SLC5A4, SLC66A1LP, SLC6A3, SLC7A4, SLC9A7, SLC9C1, SLCO1B1, SLCO1B3, SLCO1B7, SLCO1C1, SLCO2A1, SLFN12, SLFN13, SLFN5, SLFNL1, SLITRK6, SLX4IP, SMAD3, SMARCE1P2, SMC1B, SMCO2, SMCR8,
SMIM10, SMIM21, SMIM22, SMPX, SMS, SMURF1, SMURF2, SNAI1, SNAI2, SNAPC1, SNPH, SNRPCP1, SNRPCP19, SNX19P3, SNX25P1, SNX29P1, SNX6P1, SOAT1, SOCS5P4, SOD3, SOWAHC, SOX21, SP140, SPAG17, SPANXB1,
SPANXN3, SPARC, SPATA12, SPATS2L, SPECC1, SPEF1, SPESP1, SPINK5, SPINT1, SPINT2, SPINT4, SPOCD1, SPOCK1, SPTAN1, SPTBN1, SRGAP1, SRMP2, SRP68P1, SRP68P3, SRPX2, SRRM1P3, SSH3, ST14, ST6GALNAC5, STAC,
STAMBPL1, STAU2, STC1, STEAP1, STEAP1B, STEAP3, STK17A, STK31, STK32A, STON2, STRIP2, STS, STX8P1, STYK1, STYXL1, SUMF2, SUMO2P14, SUN1, SUN3, SUPT16HP1, SUSD4, SVIL, SVIL2P, SYNDIG1L, SYNJ2BP,
SYNPO, SYT1, SYT12, SYT14, SYT16, SYT17, SYT8, SYTL3, SYTL4, TACSTD2, TAFA3, TAGLN, TAGLN2, TANC2, TAPBPL, TAS2R19, TAS2R20, TAS2R43, TAS2R46, TAS2R50, TAS2R63P, TAS2R64P, TATDN2P1, TAX1BP3, TBC1D28,
TBC1D29P, TBC1D30, TBC1D3B, TBC1D3H, TBC1D3K, TBC1D3P5, TBC1D8B, TBK1, TCAM1P, TCEAL3, TCF24, TCIRG1, TCN1, TCN2, TCP11, TDP1, TDRD9, TDRP, TENM2, TENT5B, TES, TESMIN, TEX13B, TEX15, TEX21P,
TFPI2, TGFA, TGFB2, TGFBI, TGM2, TGM4, TGM5, TH, THADA, THAP12P1, THBD, THBS1, THBS3, THEM5, THEMIS2, THNSL2, THOC5, TIAM1, TICAM2, TIGD7, TIMD4, TIMM9P1, TIMP4, TINAGL1, TIPARP,
TJP1, TJP2, TLE1, TLL1, TM4SF1, TM4SF18, TMC5, TMED11P, TMED8, TMEM100, TMEM125, TMEM131L, TMEM14EP, TMEM154, TMEM156, TMEM184A, TMEM255A, TMEM265, TMEM70, TMEM92, TMPRSS11E, TMPRSS13, TMPRSS5, TMSB10, TMSB4X,
TNC, TNFAIP2, TNFRSF11A, TNFRSF12A, TNFRSF18, TNFRSF21, TNFRSF25, TNFRSF6B, TNFRSF9, TNK1, TNNT1, TNS3, TOP3A, TP53, TPCN1, TPD52, TPM1, TPM4, TPM4P1, TPSP2, TPST1, TPST2P1, TPX2, TRABD2A, TRAF1,
TRAV39, TRIM16, TRIM16L, TRIM25, TRIM28, TRIM34, TRIM54, TRIM55, TRIM6, TRIM6-TRIM34, TRIM60P14, TRIM60P18, TRIM61, TRIM80P, TRIM9, TRIO, TRL-AAG2-3, TRMT61A, TRPC5, TRPM2, TRPV1, TRPV3, TSC22D2, TSHR, TSPAN1,
TSPAN15, TSPAN31, TSPAN5, TSPYL5, TSR1, TTC22, TTC3P1, TTC8, TTLL2, TTPAL, TTYH2, TUBA4A, TUBB3, TUBB7P, TUBB8P1, TUBBP5, TUFT1, TVP23CP2, TWF1, TXK, TXNRD3, TYR, UAP1, UBA6, UBA7,
UBASH3B, UBD, UBE2C, UBE2SP2, UBE2W, UBXN10, UCN2, UGCG, UGT2A1, UHMK1, UHRF1, UHRF2P1, UNC13D, UNC93A, UNC93B6, UPP1, UPP2, URGCP, USP17L1, USP17L4, USP25, USP32P1, USP43, UTP20, VAC14,
VAV1, VCAN, VCPIP1, VDR, VEGFC, VENTXP6, VGF, VIM, VMP1, VN1R1, VN1R83P, VN1R85P, VN1R9P, VN2R10P, VN2R17P, VN2R19P, VOPP1, VPREB3, VPS26BP1, VPS41, VSIG1, VSTM2L, VSX1, VTA1P2, VTI1B,
VWA1, WDR1, WDR36, WDR43, WDR87, WDR89, WDR90, WDR97, WFDC10B, WFDC13, WFDC2, WFDC3, WNT7A, WNT7B, WNT9A, WWC1, WWC3, XAF1, XAGE1A, XAGE1B, XCL1, XCL2, XDH, XIRP2, XRCC3,
YBX1P7, YBX1P8, YBX2, YWHAH, YWHAQ, ZACN, ZBED1P1, ZBED2, ZBTB10, ZBTB20, ZBTB38, ZBTB45P1, ZBTB45P2, ZC3H12C, ZC3H14, ZDHHC11, ZFAND1, ZFP2, ZFP28, ZFP3, ZFP36L1, ZFP64P1, ZFP90, ZFYVE26, ZIK1,
ZMYND19P1, ZNF100, ZNF106, ZNF107, ZNF114, ZNF121, ZNF134, ZNF135, ZNF137P, ZNF141, ZNF154, ZNF165, ZNF185, ZNF20, ZNF229, ZNF232, ZNF239, ZNF254, ZNF256, ZNF257, ZNF266, ZNF274, ZNF28, ZNF286A, ZNF287,
ZNF299P, ZNF300, ZNF317, ZNF320, ZNF329, ZNF331, ZNF33BP1, ZNF347, ZNF350, ZNF354C, ZNF355P, ZNF395, ZNF404, ZNF415, ZNF416, ZNF417, ZNF418, ZNF419, ZNF426, ZNF429, ZNF43, ZNF431, ZNF432, ZNF433, ZNF439,
ZNF44, ZNF440, ZNF454, ZNF462, ZNF468, ZNF470, ZNF471, ZNF480, ZNF486, ZNF488, ZNF491, ZNF493, ZNF501, ZNF502, ZNF506, ZNF518B, ZNF525, ZNF528, ZNF530, ZNF532, ZNF534, ZNF541, ZNF542P, ZNF544, ZNF547,
ZNF549, ZNF550, ZNF551, ZNF558, ZNF559, ZNF559-ZNF177, ZNF560, ZNF562, ZNF577, ZNF578, ZNF582, ZNF583, ZNF586, ZNF587B, ZNF587P1, ZNF594, ZNF600, ZNF606, ZNF608, ZNF610, ZNF611, ZNF625, ZNF625-ZNF20, ZNF626, ZNF630,
ZNF649, ZNF652P1, ZNF66, ZNF665, ZNF667, ZNF671, ZNF676, ZNF677, ZNF680, ZNF681, ZNF682, ZNF69, ZNF699, ZNF701, ZNF702P, ZNF71, ZNF718, ZNF723, ZNF724, ZNF726, ZNF727, ZNF729, ZNF72BP, ZNF730, ZNF732,
ZNF736, ZNF737, ZNF738, ZNF761, ZNF763, ZNF772, ZNF773, ZNF788P, ZNF808, ZNF813, ZNF814, ZNF815P, ZNF816-ZNF321P, ZNF823, ZNF826P, ZNF829, ZNF83, ZNF833P, ZNF841, ZNF844, ZNF845, ZNF849P, ZNF85, ZNF860, ZNF876P,
ZNF878, ZNF879, ZNF880, ZNF883, ZNF890P, ZNF90, ZNF90P1, ZNF91, ZNF93, ZNF962P, ZNFX1, ZP3, ZPLD1, ZSCAN1, ZSCAN12P1, ZSCAN18, ZSCAN23, ZYG11A
